Gene set: Pancreatitis
Species: Homo sapiens
Database: Harmonizome dataset DISEASES Text-mining Gene-Disease Association Evidence Scores 2025
Description: Inflammation of the pancreas.. INFLAMMATION of the PANCREAS. Pancreatitis is classified as acute unless there are computed tomographic or endoscopic retrograde cholangiopancreatographic findings of CHRONIC PANCREATITIS (International Symposium on Acute Pancreatitis, Atlanta, 1992). The two most common forms of acute pancreatitis are ALCOHOLIC PANCREATITIS and gallstone pancreatitis. (Experimental Factor Ontology, EFO_0000278)
Set type: disease
Association: gene-disease associations from automated text-mining of biomedical literature
Measurement: association by text-mining

Genes (1822):
PRSS1, SPINK1, INS, PRSS58, IL6, CTRC, CELA1, CRP, CELA3B, PNLIP, TNF, GCG, IL1B, GPT, ALB, SCT, CCK, CFTR, KRAS, CPA1, SST, IL10, DPP4, GLP1R, CTRB1,
CTRB2, GPIHBP1, REG3A, PRSS2, LMF1, TGFB1, CXCL8, CEACAM5, APOC2, LPL, TLR4, MPO, CD4, PTF1A, ATP12A, ATP4A, PPY, IFNG, TMPRSS15, TP53, CTSB, PRSS3, APOA5, REG1A, CCL2,
CD8A, F2, APOC3, STAT3, IL1A, SMAD4, AKT1, GPT2, ACE2, CDKN2A, ASPG, TMPRSS2, F3, IL18, ICAM1, CASP3, AMY2A, KRT19, HMGB1, IL4, PTH, IL17A, PIK3CA, SERPINA1, PIK3CG,
NFKB1, GIP, AMY2B, ACE, MUC1, IL2, PIK3CD, MTOR, PIK3CB, HMOX1, TPMT, CD274, CASR, SLC5A2, ACTB, CASP1, LEP, CTLA4, GAPDH, BRCA2, AMY1B, BCL2, MMP9, PALB2, APOB,
PPARG, FN1, GAST, PTGS2, EGFR, TAC1, CLDN2, CCKAR, PROC, BHLHA15, MUC5AC, ELANE, KNG1, TRPV1, ANGPTL3, NFKBIA, NLRP3, PXDN, CTNNB1, PXDNL, JUN, ITGAM, CPB1, PTPRC, GHRL,
TLR2, MLKL, EGF, FOXP3, CSF2, CDH1, IL13, MYD88, A2M, HEPH, AGT, SOX9, MUC4, OCLN, ADIPOQ, STK11, RIPK1, JAK2, GPX3, GPC1, MAPK3, PLG, IFNA1, GPX2, HP,
GPX5, GPX8, REN, GPX7, GPX6, NUDT15, CCL5, RIPK3, TJP1, IGF1, LTF, LCN2, MORC4, AOC1, CTSL, REG1B, CXCL1, POMC, CXCL10, BRCA1, NEUROG3, CCL3, CEL, CSF3, CTSS,
HIF1A, IAPP, CKB, MYC, CKM, NR5A2, NUPR1, CPA2, CD68, BAX, PDCD1, TIMP1, CKMT2, CKMT1B, CLPS, SERPINC1, VCAM1, SRC, IL22, CHGA, TLR9, EPCAM, ATM, SI, LIPC,
SELP, MGAM, PTEN, IFNB1, MUC2, NFE2L2, APOA1, TACR1, MUC6, GNAS, CA2, CYP3A4, PPARA, HSPA5, MMP2, VWF, CD44, CASP8, CXCR4, TGFA, VMP1, CXCL12, IL5, TRPA1, HGF,
HSPA4, SELE, IL33, PIK3C3, ATP8B1, TLR3, ERBB2, APOE, XBP1, STAT1, TRPV6, SIRT1, PDX1, MEN1, AVP, CCND1, RETNLB, BECN1, XDH, TREM1, CCL28, VIP, TTR, GSDMD, SERPINE1,
CYP2E1, DNTT, PYY, NGF, FGF21, MMP7, CYCS, RETN, DNAH8, CCN2, AFP, THBD, CD86, FASLG, FOS, EDN1, LOX, TNFRSF1A, NR1H4, IKBKB, CD80, BCL2L1, KIT, FGF7, AGER,
GRP, ONECUT1, CXCR2, REG3G, MIF, ATG5, INSR, PECAM1, MLH1, CLDN1, RBPJL, HMGCR, CELA2A, PPIG, MSLN, TRPV4, ADAMTS13, SLC2A2, TRAF6, ABL1, FGF10, CD40, CLDN7, SYP, CD34,
SHH, CHUK, DCLK1, BRAF, FGF2, PCSK1, SMAD2, LGALS3, MSH2, PRKACB, GPBAR1, CD19, CCR2, EIF2AK3, LDLR, NKX6-1, PRKACA, SPP1, STIM1, PRKACG, MRC1, KEAP1, NQO1, MLN, PLA2G2A,
ANXA5, SMAD3, RELA, TLR7, LMNA, SLC30A8, ERN1, TIGAR, PARP1, PCSK9, FURIN, MSH6, IDO1, KRT7, CD163, IFNA2, ITGAX, JAK1, ARG1, LAMP2, SNAI1, C3, FCGR3B, IL7, ATG7,
ITGB2, SYCN, CTH, CD28, ATF6, ITPA, CELA3A, GP2, GSK3B, FGF4, MME, ANGPT2, FGF5, REG4, NCAM1, GATA6, FGF17, FCGR3A, HLA-DRB1, CCL4, FGF16, NPTX2, GPX4, FGF3, MBD3L2,
SELL, ZEB1, FGF9, FGF22, FGF6, FGF18, FGF20, MB, GGT1, MUC16, TRPC3, CTSG, CYBB, FGF8, HDAC9, CASP9, GZMB, NKX6-2, CD63, IL15, SAT1, MAPK8, SLC30A10, IRF3, IL1R1,
NOS2, ADH1B, CLDN4, NOS3, NPY, SOCS3, PRKD1, ADH1C, SCARB1, CREB1, ESR1, CSF1, ITPR3, TGFBR2, PMS2, FABP2, GDF15, HLA-DQA1, RHOA, NOD2, CCR5, PRTN3, TXN, MMP1, GOT2,
SERPING1, BCR, HSP90AA1, KDR, ABCB11, ALDH2, IL11, CXCL2, PNLIPRP1, EPO, PTPRN, CXCL9, PROM1, RNF43, CAV1, CXCL5, SQSTM1, IL1RN, ORM1, PLAU, REL, CD40LG, KLKB1, CP, MET,
ANGPTL4, NPPB, HSPB3, CGAS, GAD2, TFF2, ADAM17, BIRC5, ORAI1, ABCB4, PADI4, CCL11, COL1A1, PIK3C2A, PTK2, CDX2, PRF1, JAM3, APOA2, PPARGC1A, IFNA4, THBS2, CETP, IFNA17, CALML5,
PDCD1LG2, PDGFRB, S100A4, HSP90AB1, NT5E, PCNA, SERPINA3, IRAK1, CD24, SDC1, H3-3B, ORM2, CALML3, CALM3, PLAT, CALML6, CALML4, H3-4, H3-5, H3C12, H3C13, HLA-DQA2, NOX4, KRT8, SLC2A4,
PLA2G10, PLEC, HNF1A, GLI1, IFNA13, CTRL, IFNA6, EIF2AK2, HSPA1B, IFNA10, FOXO1, IFNA7, NOD1, IFNA5, ADM, IFNA14, IFNA21, IFNA8, CX3CL1, IFNA16, MMP3, LIPF, ITPR1, BDNF, DDIT3,
F2RL1, NPPA, KRT18, AQP5, TFF1, NAMPT, AGPAT2, ADH4, CD9, CDH2, AGTR1, TNFAIP6, IL6R, NES, HNF1B, ENO2, POSTN, NOX1, AHR, CD55, NTS, HSPB1, AP2S1, KRT20, LIPG,
IGF1R, TNNI3, MAP2K1, PIEZO1, MBL2, UBR1, SCARB2, IL3, PALLD, FGF19, BCHE, CD36, SLC2A1, PAX4, CCL20, PKM, NTRK1, IDO2, CTSE, SMAD7, CLU, CTSD, TNFSF11, AIM2, PRL,
LBP, SREBF1, ALK, CST3, THBS1, STAT6, XIAP, HSPB2, RELB, EGR1, SLC29A1, ASNS, FADD, MTTP, B2M, THY1, NOTCH1, SNAI2, FAP, SOCS1, VAMP8, FUT2, DUOX2, HCAR1, YAP1,
CAMP, CDA, GCK, PPIA, CBS, HAMP, DUOX1, SLC5A1, TGFBR1, CYP2C9, PRKD2, PDGFRA, APOA4, FCGR1A, AZU1, IRS1, PRKD3, IL9, ANXA2, CXADR, TIMP2, HAVCR2, HPRT1, ARRB2, NEUROD1,
CDH17, LY96, TBK1, SLC26A6, TLR5, ULK1, SPARC, CIRBP, TRPC1, CXCR3, ATF4, MMUT, LIPE, OPRM1, PPIF, LGALS3BP, CD81, STAT5B, LAG3, TP53INP1, CRH, HBEGF, MYH14, APP, LAMP1,
IGFBP2, PTMA, IL22RA1, CDH5, RPS6KB1, FOXA2, FGF13, CDC73, ELN, TRPM8, ADA, MAP1A, SERPINB5, MUC5B, CEACAM1, GCGR, GPD1, ADAMTS1, CLDN5, CYP2D6, CCKBR, ATG16L1, GSR, ANGPT1, AMBP,
PTHLH, STAT5A, UGT1A7, PCCB, HPX, TG, ARG2, TGM2, CXCR1, BSG, ANO1, TBX21, CSF1R, RET, CDKN1A, KLF4, HDLBP, TERT, UGT1A6, PTX3, TRADD, TLR8, MAP3K5, LEPR, TFEB,
ARID1A, GLB1, ATF3, CFLAR, TNFRSF10A, PF4, CYP1A2, CDK4, HNF4A, UGT1A4, CD276, DPM1, FLT1, IGFBP3, CYP7A1, KLK1, FOXO3, MAP1LC3B, ENG, LUM, LPA, LRG1, BCL2L11, MMP8, TFPI2,
ENO1, HAVCR1, ALPI, TRPV3, CALR, ITGB1, KLB, BSCL2, TRAF3, FAS, PDPN, ALDH1A1, CD59, GIPR, LGR5, CDC42, VIM, AQP12A, CD38, TSG101, C1S, MAPK1, TXNIP, RARRES2, IRAK4,
AQP8, SOX2, GGTLC3, TLR1, MCL1, CD69, ORAI3, ARTN, TJP2, UGT1A10, EZH2, CXCL13, NCF1, IKBKG, IFIH1, TYRP1, ACHE, NR1I2, PENK, ACRV1, IGF2, ABCG2, FUT3, HRAS, PPARD,
EPHA2, ARRB1, EPHX2, CCL7, ENTPD1, CSH2, FANCC, ANPEP, S100A12, POU5F1, ERVW-1, MAPK14, CSH1, LTA, TSPAN8, TNFRSF25, UGT1A8, UGT1A1, PCCA, P2RX7, CX3CR1, AKT2, FLT3, ANGPTL8, PACC1,
KLK3, CEACAM6, MAF, GABARAPL2, IL7R, GATA3, STX4, CDKN1B, NFATC1, TFRC, NRAS, TNFSF13B, DNMT1, C1R, F7, HLA-B, NFKBIB, TMPRSS11D, TFPI, TMPRSS4, UCHL1, IL2RA, GSN, ADH5, PRKCA,
MMP13, ORAI2, ZEB2, PTGS1, HCAR2, PSCA, AREG, SAA1, MASP1, DPP8, CANX, MAP1S, HDAC1, AHSG, CCR1, CCL22, IFNAR1, C5AR1, S100A6, H2BC21, FCGR2B, MUC13, SLCO6A1, RAF1, NR3C1,
CCL17, CHEK2, CYP2B6, SERPINF2, MMP14, TGFB2, CFH, SLC4A4, FGFR1, TEK, NR0B2, ALOX5, ACSL4, DCK, TNFSF10, GABARAPL1, CFB, CCR7, PYCARD, DIABLO, EIF2S1, CD46, HPSE, CISH, TRPM5,
ABCA1, GSTM1, CYP2C19, CXCL11, BCL10, KCNA3, ABCB1, VNN1, STING1, SAA2, CADM1, PTCH1, ALPP, TYK2, TWIST1, SLCO1B1, NKX2-2, DPP9, ALPG, SOD2, CCRL2, ERV3-1, ERVFRD-1, MUC7, CLEC7A,
MDM2, HLA-A, NFE2, PON1, STXBP3, AXL, LAMC2, SFTPD, RNLS, UCP2, GHSR, FCGR2A, GDNF, ATG12, TPO, ABCG5, ABCG8, GNA11, F11R, SOD1, MT1E, MTHFR, NANOG, FGF1, PDCD4,
FUT4, BTK, CUZD1, AQP1, MAVS, AIRE, ANXA1, ADRB2, PLIN1, PNPLA2, GC, ITGAE, PTPN11, MAP2K4, GATA4, CD33, RAPGEF4, DICER1, EP300, JAG1, CCR6, LIF, B3GALT5, MPST, SLC26A9,
RYR1, XPR1, GFAP, AGR2, RAG1, TNFRSF11B, APLN, COMMD3-BMI1, RYR2, KLRK1, ABCC4, CCL21, LCAT, CXCL16, SLC7A11, CHAT, HSP90B1, SPINK2, SLC25A13, OLFM4, TCHP, TIGIT, S100A8, SSTR2, P2RY2,
BMI1, CELA2B, LYVE1, CD1D, LDHA, NLRP1, SARAF, PLAUR, IRF7, IDH1, ABCC8, IRF1, TRPV2, CLDN3, G6PC2, RASSF1, PAX6, IHH, CYP2C8, ALPL, PGAM5, PLA2G2D, BIRC2, RIPPLY1, MAPK11,
ICOS, CYLD, ANK1, PPP1CA, NPC1L1, SLC10A2, SNAP23, TCF7L2, CTNND1, SYK, BMP3, FGFR2, ABCC2, RB1CC1, CDK2, STIM2, HSPD1, ITGB4, POTEF, H6PD, SELPLG, MAP1B, MMAA, DGAT1, GSTP1,
FFAR2, HSPA8, OGA, UBR2, PLA2G1B, TBL1X, NOTCH2, CTSC, SMO, TNFRSF9, GAS6, CD47, MAPK13, ING1, SCN9A, APOC1, S100A9, A1BG, PGR, HRH2, SFRP1, SPHK1, TNFRSF8, NLRC4, LGALS9,
UCP1, IL16, SCIN, SLC26A3, AAK1, CAVIN1, FANCG, G6PD, C4A, MAP2K3, BGLAP, PPBP, GNAQ, RBPJ, VTN, CLDN18, TNFRSF4, SIRT3, AHCYL1, ANXA11, RSPO1, GUSB, RIPK2, APAF1, COL18A1,
EPAS1, KMO, MAPK12, FFAR3, CYP1A1, TFF3, CD27, DEFB1, ITGA2, NTSR1, ST14, ERBB3, CMA1, OSM, VEGFC, TRPM7, TRPV5, COL1A2, LCK, FGL2, PINK1, ISG15, KCNJ11, PF4V1, CD5,
NFATC2, MADCAM1, RUNX1, S100A2, AGO2, FABP4, NF1, BTC, CMKLR1, ZC3H12A, MAOA, CYP24A1, CYBA, SFN, AOX1, TRPC6, CDK1, ITLN1, TNFRSF10B, TRPM6, PTGER4, COL3A1, KLK2, SLC9A3, AR,
C5, MUC17, PPP6R3, TFAM, TACR2, VCL, MUTYH, CCND2, MSR1, FNDC5, CA1, GFRA3, IL17RA, FGF23, ACTA1, PI3, MAP3K8, WNT2, CNR1, ERP27, ANXA8, NCF2, PTPN1, CARD9, MC4R,
THPO, ADH1A, ULK2, MMADHC, WNT3A, PROCR, ACLY, MARVELD2, KMT2C, GCLC, JAK3, MAP3K7, TLR6, YBX1, RBP4, ITIH2, FABP6, IL17F, CD74, IRS2, ROBO2, ADAM10, ALOX15, IDH2, CDK6,
LTB4R, MMAB, SERPINA6, CASP7, NOS1, KL, LGALS9C, KITLG, HPGDS, HSPG2, SERPINF1, CD177, EPRS1, F2R, CPB2, SLC39A5, DROSHA, CLEC11A, TIRAP, LGALS9B, AIF1, MAL2, H2AC18, LYN, KRT5,
CACNA1H, TRPC4, FYN, CEACAM8, SPINK9, MYO9B, EDNRA, SNCA, PTAFR, MAOB, SBDS, ADCYAP1, TAB2, FTO, SEL1L, HMGA2, VAMP2, HLA-DQB1, AQP3, ATG14, KAT2B, POU2F3, CDKN3, FTH1, TRPM4,
AIFM2, PTK2B, TNFRSF18, IL4R, PAK4, SLPI, NRP1, C4BPA, IL6ST, ASS1, CCL18, APOH, BNC1, PLA2G7, LGMN, SCD, C1QTNF3, BCL6, RAPGEF3, ENTPD2, IL33R, IMPDH2, H4C6, ODC1, FGA,
CCPG1, CA9, TNFSF12, DNMT3A, TH, HDAC2, CCNB1, ISL1, G6PC3, AGTR2, ENPP2, CEBPB, CYP27B1, SOX17, PDYN, DUSP1, P2RX3, ACVR1B, ITGA2B, CEBPA, IL10RA, FASN, NOG, CCNL2, H2AC20,
SLC35A2, SERPINB1, HDAC3, PRKCD, CCR3, ESAM, SP1, CSN2, AGRP, PDIA2, FBXW7, CA4, HTT, TXN2, CYP27A1, PLA2G4A, ITIH4, GAL, LRP1, MMP12, FABP1, NTRK2, ITGAL, CRYGC, ELAVL1,
ALDH1B1, MLXIPL, PVR, PDGFB, RNASE1, TOR1A, SCN10A, ATRX, COL11A1, FOXA1, EZR, SDHC, FPR2, MFN2, SEPSECS, GOLPH3, HPN, GH1, SREBF2, TNFAIP3, PXN, FFAR1, OXT, IL10RB, WNT5A,
CA3, SIRT2, NR3C2, IL32, DNM1L, H4C7, DCN, FPR1, LPCAT3, FGFR4, FOXM1, NKRF, L1CAM, ADORA2A, DAXX, CFHR1, TSPO, HMOX2, SLC9A1, UBAC1, TF, TSLP, PIGR, STAT2, GJA1,
CD79A, VDAC1, SPDL1, MEFV, CDO1, CFL1, CRYZ, RAG2, CFI, MX1, SMARCA4, PLIN2, NELFCD, RAB5A, TRPM3, SLC3A2, GPR55, PRKCZ, PRRX1, GREM1, CREB3L3, HCRT, CDH11, F10, SH2D3A,
GHRH, PRDX1, RAC2, GJB1, ERBB4, IRF5, GZMA, MARCHF2, KCNN4, S100A11, CALCR, ITGA4, NTN1, EREG, SLC28A1, UMOD, EXTL3, TMC6, LATS1, C3AR1, DNASE1, CCL8, IGFBP1, HFE, RAB27A,
FGB, TSC2, ITPR2, CHI3L1, ADAM9, STX2, EIF2AK4, MAPKAPK2, KDM6A, CD1C, FBL, FAT1, SPEF2, OLR1, NGFR, POLG, MFGE8, PDGFA, ANXA4, GLI2, CDKN2B, CES1, GRB2, INSM2, NFKB2,
KCNH2, MAFB, YWHAZ, CD209, CD300C, ACR, E2F1, TIMP3, ASGR1, TPH1, NFATC4, CXCL14, TGFB3, PNPLA3, MNX1, PARK7, VAPA, BCAR1, MUC12, NPR3, CHRM3, TCF3, ITIH3, S100B, FLNA,
ABCC5, HHEX, AOC3, XPO5, PNOC, HDAC6, ASZ1, DHFR, PGK1, SLC6A19, KAT2A, PMAIP1, WT1, IRAK3, GLS2, CCNA2, IKZF1, SIRT6, RALGDS, F8, PCSK2, GPC3, PCSK5, CCL19, ACKR2,
VLDLR, BMP7, KMT2A, DKK1, P2RY12, BIRC3, TNFRSF1B, MASP2, GSDMA, AZGP1, SERPINA4, RFX6, CCL1, ATG13, MCU, CALCA, UGT2B7, TRPC5, BTG2, P2RX1, CNTF, BNIP3, FOLH1, NUCB2, ANXA3,
DRD2, RARB, TMPRSS13, NFATC3, POLD1, SHBG, ADIPOR2, MAP3K13, TRAF2, UGT1A9, RUNX2, RUNX3, KRT76, PTGER3, IFNL1, PAX5, CHEK1, LAP3, CD247, SDF4, PI4KB, APC, DLL1, KCNK2, CD22,
SLC39A4, SEPTIN9, TCF4, ATF5, PTPN22, XCR1, DDX53, PGF, AQP7, BMP4, ADIPOR1, SIRPA, CCL24, RAD51, ADK, DNAL1, RPL13A, CCN1, LOC102723996, FSCN1, MST1R, TBP, STK39, CXCL3, LDLRAP1,
FFAR4, SERPINH1, LMNB1, CAMK4, PCYT1A, GPRC5A, SLC28A3, IKBKE, GPR135, EIF4E, PTGES, ROS1, IRF9, BMPR1A, TRIM29, ASIC3, CAPN2, DHFR2, IL1RAP, ADAMTS12, RPTOR, BMP2, GLS, KLF5, GPRC6A,
CTSK, PYGL, PBX1, MYOM2, CD2, STX17, ATP7B, IL3RA, IFNGR1, SCGB1A1, NDRG4, PTS, EIF4G1, SHC1, S1PR2, PTPN2, ILK, ABCC1, CPT1A, UGT1A3, NOTCH3, SOX4, PRSS57, CTSA, MYBBP1A,
IFNL3, OPTN, CYP3A5, PAOX, CEP70, MUC3A, ICOSLG, CLEC4E, IGF2BP3, CASP2, P2RX4, HCLS1, ADAM8, KCNK12, CPA5, RBFOX3, BRD4, LOC102723407, JUND, GCLM, UGT2B4, MAFA, PFKFB3, BACE1, ITGA5,
WNT1, PRSS8, CES2, ARNT, GMPS, NCR1, PPIB, CXCR5, CD52, MAP3K12, SRY, ATP7A, KLK11, UCN3, DHX58, RFXAP, EIF4EBP1, CALCOCO2, TYMS, PHGDH, CALCRL, LOXL2, ITGB3, SFRP2, RAC1,
AGFG1, PIWIL1, GLI3, P4HB, MSTN, GPR119, ALAS1, ETV6, ATG4B, CYP19A1, MMP10, SERPINA12, IRF4, CTSH, ROBO1, CTTNBP2, IGFBP7, AURKA, KCNQ1, CAMK2G, RARA, DHPS, NRTN, RAB11A, RPS6,
CCR9, GLUL, CLCA1, CTTN, CARTPT, CD7, PPP3CB, TAGLN, SOD3, EEF2, CREBBP, CD82, LTBR, TNFSF4, ALCAM, CD1A, PRKCB, PIWIL4, PROZ, HES1, PC, RABIF, UVRAG, HMBS, JAM2,
DGKE, AKR1B1, DNMT3B, PIK3R1, IGF2BP2, F9, FCGRT, DEFA5, EPX, BARD1, IL23R, MUC20, PMEL, S100A10, CIDEC, SLC16A1, LRBA, TRIB1, MAP2K6, TNIP2, BPI, HTR2B, STUB1, PIEZO2, EMC6,
TXNRD1, C1GALT1, NCOA4, CYP2A6, RALB, CUL3, SGK1, MTR, B3GAT2, SCTR, SLC11A2, KLF11, NTRK3, ACTA2, ITGB6, CXCR6, KCNK4, CD83, HBA2, SLC40A1, MMEL1, TACR3, ATG3, ALDH18A1, IFI16,
NR4A1, CD1E, RUBCN, CAMKK2, CCL13, SDHB, GCKR, BTLA, SLC16A4, SLC22A1, P2RY6, ESR2, NOX3, BLVRA, SMOX, FXYD3, HLA-DRA, RETREG1, ICAM2, SESN2, HBB, ALDH7A1, PLD2, DEFB4A, BGN,
ALMS1, PIK3R4, TICAM1, CDKL3, VCAN, FLT4, TGFBR3, SAG, WIPI2, ROCK1, HTR2A, ITK, C4B, LRP5, SLC6A14, ABCC3, LIPA, ADH7, A4GNT, ARF6, TYROBP, DGAT2, PNMA3, IER3, SLC5A7,
PEBP1, ZBP1, NUBP2, SSTR5, FAAH, VSIR, SLIT3, WNK1, UGT2B15, CLPTM1L, GRIN2B, CD151, ZG16, EPOR, MAP1LC3A, CRLF2, ITGAV, TYR, RNASE3, GPR32, NMU, SSTR1
